Organism: Mus musculus
Source: miEAA, miRTarBase mature

microRNAs (13):
- mmu-miR-344d-3p
- mmu-miR-344e-3p
- mmu-miR-410-3p
- mmu-miR-466d-5p
- mmu-miR-466i-5p
- mmu-miR-466k
- mmu-miR-466l-5p
- mmu-miR-466n-5p
- mmu-miR-542-5p
- mmu-miR-669a-5p
- mmu-miR-669f-5p
- mmu-miR-669l-5p
- mmu-miR-669p-5p

microRNA set: Trpc7
